Organism: Homo sapiens
Source: Enrichr library Elsevier Pathway Collection
Set type: genes taking part in a curated pathway
Resource: http://www.transgene.ru/disease-pathways/

Genes (38):
CAV1 CD40 CELA1 CTSG CTSS EDNRA ELANE ELN FGF7 FOXO3 GABPA HMOX1 IFNG IL13 IL17A IL18 IL6 ITGB6 KDR KL KLRK1 LYZ MMP12 MMP8 MPO
NFE2L2 NOS2 PGF SERPINA1 SIRT1 SLPI SMAD3 SOD3 TGFA TGFB1 TLR4 TNF VEGFA

Set: Proteins Involved in Pulmonary Emphysema
